Organism: Canis lupus familiaris
Source: Gene Ontology annotations
Aspect: cellular component
Evidence codes: IBA biological aspect of ancestor; IEA electronic annotation

Genes annotated directly (3):
- CENPX (centromere protein X): part of, IBA; IEA
- CENPS (centromere protein S): part of, IEA; IBA
- FANCM (FA complementation group M): part of, IEA

GO term: FANCM-MHF complex
A protein complex contains the proteins FANCM and MHF, or their orthologs, plays an essential role in DNA remodeling, protects replication forks, and is conserved in eukaryotes.
Identifier: GO:0071821
Parent terms: is a nuclear protein-containing complex
